Gene set: Renal Insufficiency (part 2 of 2)
Species: Homo sapiens
Database: Harmonizome dataset CTD Gene-Disease Associations
Link: http://ctdbase.org/detail.go?type=disease&acc=MESH:D051437
Set type: disease
Association: gene-disease associations by manual literature curation
Measurement: association by literature curation

Genes, continued:
EIF4EBP2, CRYAA, NPTX2, COL15A1, EVL, ZMYND8, ADD1, CHST11, TEX261, GSTO1, FGFR3, SLC30A1, SORBS1, GPC1, TG, RFC5, PFKP, KCNMA1, FLNB, HRK, MAP3K8, TOP2B, DNAJA2, MTHFR, BCAR3,
LIPG, NFIB, CYP17A1, DAB2, KCNK5, DGAT1, MFN1, TRIB1, MDH1, TBX21, SHC1, SEC62, AZIN1, CHI3L1, KRT7, FZD2, FSTL1, AFP, RBPMS, PDK1, SULT2A1, PRKAA1, LTF, MOK, IL15,
PYGL, EGLN3, UPP1, GTPBP1, WTAP, TRH, NDUFA10, UTP20, LEF1, PCSK1N, ATG3, SQLE, DNAJB4, CYP51A1, TP53I3, MT1F, HNRNPH1, MSN, NME2, RAD23B, PPM1D, VDAC2, XRCC4, MPZL1, MCCC2,
CHRNE, TIMM17A, NDUFS4, LRBA, VNN1, CDO1, OPRM1, ABCB5, ARHGAP9, COX5A, FABP5, SLCO1B3, PTPRD, PIM1, HPSE, BGN, WNT4, FEN1, SDHA, DNAJC3, ADAM10, ADAM19, MAPKAPK3, LIMCH1, MAP3K12,
KIF4A, AMFR, CDC14B, TJP3, NDUFA3, NT5C2, FBXO9, SLC20A2, WNK1, PPP1R1A, ACVR1C, CPNE8, COLEC12, SEPTIN6, OSBPL1A, SRD5A1, ZEB1, AXIN2, HELLS, GAS1, SLC9A1, TBX3, LY6E, PHB1, DDC,
CRABP1, SLC31A1, NMT2, RGS10, STEAP1, SARS1, FRMD4A, RPSA, TNFRSF10A, SERPINA1, AS3MT, SIK1, CYP2S1, TTC23, SLC35F2, RASGRP2, MRPS12, RAB8A, PBX3, SLCO4C1, KCNMB4, RNMT, ORC6, ARHGAP10, TMEM47,
NREP, SPTBN1, E2F8, THRSP, ALPI, CD24, YWHAB, PPIF, PAFAH1B1, ESPL1, SMC2, DAG1, YBX3, MKNK1, CSTA, TRIM24, CSNK2B, TRAF5, HIBADH, MACF1, KRT23, PASK, GJA4, CLTB, RAB4A,
PTPRE, PAK3, ST3GAL6, PLK2, ATRX, KLF2, DMD, DRD4, CCL22, AK2, TNFAIP2, HPCA, SLC6A20, MT1M, SLC66A2, SAXO6, SAMM50, GCSH, CYP2U1, DCUN1D4, ELMO1, ADA, GGCX, SH3PXD2A, ABCB10,
SORBS2, SLC47A1, TMEM158, DBT, FLOT1, NUDT4, XAF1, MPEG1, PAK2, MEX3B, CYP39A1, ENPP2, RGN, SLC12A2, LAMB3, TCF19, CDC25C, KCTD12, CTSS, RRM1, CALB2, B4GALT1, PTPN3, SLC51B, RARRES2,
PLXNA2, CHGA, PSMA6, GSPT1, PHIP, ERCC1, SELENOP, ZNF202, MPC2, INSM1, LHFPL2, HLA-E, LONP1, CSTF2, ECPAS, GLCE, RAB12, PAK6, ABHD11, KIFAP3, GTSE1, GRB2, CCR5, CDC20, PROCR,
DCLK1, FBLN1, ISG20, TFF3, CPS1, FUBP1, KCNA5, UBE2D2, CYLD, PZP, SLC67A1, CDC7, SFTPA1, SBSPON, TCEAL9, REST, METRN, GPR19, UGGT1, IL18R1, RNF144B, SNCB, SNAP29, HRH1, TM6SF1,
PEX3, PHLDB2, CAPN6, PAWR, CLIC4, TFDP1, TCP1, POLA1, NTS, EEF1A2, SERPINI1, GGH, LTBR, UBE2N, MTHFD1L, RRAS, PKP2, SYNJ2, DHCR7, MAGEA6, CD83, ERCC2, PSMA2, RPS6KA3, TRPC6,
PLAGL1, HHEX, PTPRF, APCS, CSK, FDPS, ADRA2B, TMC5, CLINT1, KPNA1, AGPAT4, TTF2, FBLIM1, SBNO1, RYBP, RALGPS2, HNF1B, EFHD1, PRKD3, DAPK3, SULF1, GULP1, OXCT1, TJP2, BAAT,
GULOP, ARHGEF7, SRSF3, RSRP1, PNPLA3, EFNB1, HK2, GSS, PSMB9, PLTP, CAMK2B, PTPRC, CYP2A6, BLTP3B, CCL11, SNAPC5, POLR3D, ZFP36, LYPD6, HMG20B, NUDT18, A2M, PDIA6, XRCC6, GAB1,
FXYD5, STX3, SEMA3C, SPARCL1, TGM1, SERPINF1, INSIG2, ID1, HAMP, HAL, PDSS1, SMARCC1, FCHSD2, PLLP, TMBIM1, CYP2C18, KLHL7, DAPK2, HSPB3, BMP2K, SGCB, IGF2BP3, PNKD, XCL1, PKMYT1,
PRKAG2, NKX2-1, RRAGC, FAABTP, SIVA1, ELOVL7, CYB5A, GSTZ1, CA3, NFIA, ABL1, DUSP5, HDAC3, CAVIN3, IREB2, MAPK11, RIOK3, TRAF4, NDUFV2, TNS3, IMPA2, STK17B, RBBP8, DLC1, CSF3,
HIPK2, TPX2, NOL3, CD47, GOLGA8A, DIS3, OSTF1, SPAG1, GPR107, EFNA2, COL4A4, DPF1, CCDC93, RNF113A, USP48, UBE2J1, PCSK2, KLK6, PABPN1, DGKA, DNASE1, DOCK4, COBL, PCOLCE2, GASK1B,
SNRPA, CUL1, PLEKHA5, FRK, COL13A1, TUBA1B, SDS, HNRNPU, PCTP, SLC10A2, CA12, SFXN1, COL8A1, ST13, MTHFD1, CAPRIN1, IL16, SOAT1, CKS2, IL1R2, ACTC1, CXCL14, S1PR1, IFNGR1, HSPA7,
BIRC7, ZNF200, INKA2, DIPK1C, COL6A2, CCL19, PROSER3, RPA2, ABHD4, SLC7A7, GREM1, DHRS2, HBA1, ZEB2, DDIT4L, ARPC1B, E2F3, PTPRK, SERBP1, SLC17A7, HOXA5, HNRNPF, TCEA3, MR1, RNF19B,
ATP5ME, TRIM22, B3GNT2, LMO4, MED13L, SMARCA5, MARS1, MSH3, DLST, SATB2, AHCYL1, F2RL1, THY1, AMPD3, PAX6, GLUD1, SLPI, HNRNPA2B1, LTB, FGFR2, NCOA2, IL6ST, MCM3, RHOT2, SWAP70,
NEK9, NELFA, XPO5, ZBTB24, SMC5, SYT13, GPR39, CDCA8, GPD2, FGF9, SREBF2, RTN4, SOCS1, RASD1, RBL1, PCSK6, RIPK1, CACNA2D1, SYNE1, MMP12, POLG, CRIP2, TTPA, FBLN5, SCN5A,
CDK7, SLC25A5, AQP11, STK10, POLE3, PTPRZ1, PPP2R1B, PIP4K2A, DNAJB5, RASGRF1, STK4, FLI1, CNN2, DEGS1, ADAMTS4, SNRPB, TNFRSF14, SMC3, SATB1, MYD88, MMP10, PTGER3, DCT, IFI30, NFKBIE,
HPN, CCNC, ANK3, TIMELESS, PSMC3, NAB2, PABPC1, NEDD4, GM2A, MAT1A, CYB5R3, CENPA, ALOX5, LRRN1, GPC6, FXR2, RFLNB, ICAM3, CERS4, UTP3, KCNC1, MAP4K2, LARP4B, REPIN1, RAB25,
HAPLN2, PDS5B, ATP5F1C, GTF2H5, BCL6B, NEK4, MFN2, AGPAT2, GRIK2, PAIP1, WDR26, PIPOX, SLC12A6, GPM6B, PARVA, SCLY, PALM2AKAP2, ITGB3, RET, DDB2, CAV2, CSAD, AGR2, ETV5, TTC3,
DBN1, KIF22, DLAT, BCL10, CCNL1, HCST, PNMA2, RTCB, DNAL1, YWHAQ, EGR3, CHAF1B, RRAS2, ALCAM, HADHA, ACSL4, G3BP1, FLRT2, EPHA4, RAD54B, ABCB6, FADD, PKIA, ARHGAP26, KPNA3,
MAP3K4, FOXJ1, SERPINF2, VAMP1, NDST1, ASIC1, FOXC1, HAO1, FOXF2, KCNK3, PUM1, COL22A1, CREB3, MAP4K5, PRPF18, MDFIC, EIF2B1, SF3B3, SLC4A11, IL15RA, BCCIP, HPS1, FGG, BOK, CTNNA1,
ESD, LXN, CELF2, RETSAT, SLC25A10, PLN, STAT2, ASIC2, GLRX3, GRK6, MATN2, CDCA7L, PIK3C2A, ACAD9, POLR1B, EPHB2, CSNK1E, ENAH, NFE2L3, PTER, ABHD14B, LY6D, CYP4B1, SLC6A2, HMBS,
CDH13, BDH1, CD8A, CAST, SFTPC, GLA, PSMD12, ANP32A, SORL1, APOC3, ACSL3, FAAH, FOXJ2, UGT3A1, IQCB1, GPR20, UGT1A7, SNORD22, WDR19, IGSF8, MIR155, MYF5, RND2, REEP1, G6PC3,
FMN2, MYEF2, RAB11FIP1, HEMK1, PDE1B, KCNQ4, LDB2, CDC42EP3, AARS1, SLC31A2, EFHD2, TRPM4, CD81, CDC27, LPP, PITX2, ANK1, MPZ, BCAT2, CDC45, PDLIM5, PCYOX1, TGOLN2, ELF1, RHOBTB3,
TAF9B, PDK2, PCSK5, SPDL1, LOXL2, CRYZ, TPT1, RAD51AP1, ATP5F1A, FOLR1, GATA6, CHRNA4, ITGA6, FOXM1, ZFAND2A, CD80, DHRS3, AOX1, NTRK2, MAF, RFC4, ACOX2, SMC4, TDO2, PNRC1,
PXMP2, TCF12, TUBG1, MYO1E, TRA2A, H2BC5, HGD, CCN4, KLF13, GAS2, PCCA, RAD18, SELENOM, VPS35L, VWA5A, ADAM15, NCOA1, SYNPO2, CCDC6, TMX4, MFNG, POLE4, LHX1, EPHB6, ACTR2,
SPP2, TRAFD1, NRAP, MEP1B, NHSL1, HIF1AN, STYX, SUGT1, HTR1A, SFN, CHKA, DNAJB6, KIF15, RPS6KA1, PSMC2, E2F2, ZBTB16, F10, CCNF, TOP3A, PRKAR2A, LAMB2, LYZ, PPP1R14A, EIF3C,
ZBED1, ANK2, LGR4, NDUFA5, ZNF45, PSD3, ST14, MCF2L, UCK2, SLC25A13, PACSIN1, FAM107A, GPSM3, MIR23A, PCP4L1, HOXA3, ACBD7, OGT, ATP1A2, PDE4DIP, MITF, CFL1, IFIT1, USP36, FCGR3A,
NOL8, MIR146A, SCN2B, VPS13D, KIDINS220, NAPEPLD, KLHL5, ECE2, ARHGAP45, EYA2, SDAD1, CHDH, RAB21, RAB1A, SOX6, PRRG4, CGNL1, NAV1, SYT11, SHROOM3, EAF2, PNN, BRD2, ACAN, GNB2,
DYRK2, HMGN2, PLP1, ATXN1, MAPRE1, TARS1, MBNL1, AKAP1, S1PR3, MYOF, NCAPH, P4HA1, NTRK1, CXCL11, USP2, HSPB8, PTGDS, DGAT2, SDC4, ELK1, KCNN4, IL13RA1, PSMA1, ASF1B, TLR3,
C5, SHANK2, AP1S1, KNTC1, CARHSP1, COX6A1, GRK3, NEK6, HHIP, NTSR1, COCH, PFN1, CSTF3, FGF8, CENPU, HTR6, SRSF7, ATP6V1B2, MYH11, ARAF, ZCCHC24, KCNA4, RIN3, LIN7B, CBX6,
NAP1L5, DYRK3, FGF4, LHX6, SH3GL3, ARHGEF26, SUMF1, KDM5A, CHD1, CAP1, RAB24, DENND5A, TTL, OSBPL6, RIPOR2, SRR, BICD2, HLA-DRA, IL27RA, SLC9A7, SH3BP2, L3MBTL3, COMMD3, YPEL3, TMEM185B,
NPTXR, NUMBL, FEZF2, GEMIN8, PMEL, SLC5A12, EGFL6, RASL10A, SOCS7, PFKFB3, GRIA1, PSMB3, PCSK9, TRADD, SPAG5, GRIN2A, DIO2, LUM, SLC16A3, IRAK1, PIK3CD, SYN2, DHX9, WDHD1, LBH,
ADAMTS5, IFITM2, ESM1, RRBP1, DLK1, SLC41A2, NOTCH1, INTS15, ANXA2P2, IGF2R, TBXA2R, SDF2L1, MT1E, POLB, SNAI2, ELOVL5, PTGER4, SOX9, HSPA6, TOP1, VPS13B, DENND2B, PLCD3, SLC17A8, PLCL1,
MXRA7, OBSL1, PDZRN3, NEDD8, CSRNP2, NODAL, ULK2, GNG4, PUS3, PDE8A, POLR1H, SNRNP25, IARS1, VRK1, QKI, AIG1, KBTBD11, RHOBTB2, RANBP2, HEYL, TGIF2, UBA52, RASL11B, PLEKHF1, SSR3,
TSLP, SLC15A2, SON, NRTN, SQOR, ALDH4A1, TNFRSF11A, SUCLG2, PSMB1, HPX, SULF2, KRT5, CRABP2, BAG1, FOXA2, HNF1A, HTR3A, EIF4E, EVI2B, AOAH, ANKRD13C-DT, CST7, NPAS1, XPNPEP3, GIMAP5,
ZBTB18, RSL24D1, GCH1, DRC8, NUP62CL, RNF183, SLC18A2, CPT1B, PTCH1, PSMB4, RARG, RSAD2, NCAPG, TSC2, EFNB2, CBLL1, UBE2G1, GAB2, AXIN1, PLXNA3, PPP1R9A, DNER, NETO2, FPR1, SMC6,
EFNB3, JPT1, SH3KBP1, NTN4, TFAP2C, NXN, PFKFB4, ECHDC2, RNF34, ECHDC3, PRKAB1, SOX13, RCBTB2, NPPC, CLIP1, RECQL4, PPM1B, PPP2R2A, PHF14, PLPP3, GRIN2C, SLC7A1, ALDH1B1, ATR, C1QA,
BCL2A1, BHMT, NID2, PDP1, NRCAM, VAV3, ADARB1, ACY1, ANP32E, CST6, CNTF, FZD4, DDX5, PLCE1, TOMM20, MANF, SDCBP, PSIP1, CACNA1A, LMO7, UGP2, CGREF1, SEPHS2, ELOVL2, TYROBP,
SI, PAPSS2, ARPP21, INHBB, ZMAT3, GLP1R, GNS, STAMBPL1, ARPC4, CELSR1, SLC25A23, HJV, EFNA5, ACOT9, MBD4, NPHP4, NAA38, LAP3, PHTF2, BET1L, TRPV5, POU4F1, ENTPD3, NEUROG1, PRKAR1B,
RAB7A, TMEM184B, RNF7, CCDC127, PFN2, PPAT, HCK, ADAM9, RPL3, UBE2L6, FRZB, RORC, IMPDH2, KLF15, LIPE, S100G, ID4, FMO3, WNK3, AGO4, IDH1, GCNT1, AGXT2, PITPNA, IPO5,
KCNJ16, CDC42SE1, SNX5, CLEC11A, PJA2, ERMP1, BACE2, QPRT, HDHD3, STXBP6, TIMM13, PLEKHA2, H1-2, MGST2, AHNAK, SLC1A4, MIR21, CAMKK2, CDC34, HFE, SKAP2, RAPGEF4, PAPPA, CACYBP, PERP,
FBP2, CCPG1, CCS, MYO5A, HSPA1L, ECE1, TPM4, GRIN3B, DSC1, ZNF165, NUDT15, ISG20L2, PDYN, NCAN, CHST5, PWP1, AGAP3, SOWAHA, TMEM108, MTHFSD, GXYLT1, ITPKB, SLIT1, DDX23, SLC44A5,
EHBP1L1, HPDL, CYP26C1, THUMPD1, PRELID3B, RASA1, CXCR1, MAP2K5, SERPINB9, GARS1, IFIH1, MAPK13, GYS2, ETFA, TGFBR3, CD4, FCGR2A, GPSM2, HLA-A, ANAPC5, FLRT3, MYADM, ATOSA, CMTM6, EIF4E2,
USPL1, CPLX1, LARP6, RUVBL2, H2BC12, NR2C1, CORO1C, GFOD1, EPC1, EHD2, BTC, MBNL3, ARL5A, DEPTOR, PGC, PPM1G, RPS27A, SLC48A1, PIP5K1B, CEBPG, SORD, XPA, RNASE4, TGFB1I1, TNFRSF25,
RAP1A, FADS3, CAMK2N1, SULT1A3, MEF2A, SOX11, KDELR3, ST3GAL1, ST3GAL5, PPP2CB, BHLHE41, ABCG8, KLHL24, TUBB6, SLC34A1, GPC4, NFATC2, ANP32B, IRGM, RPL9, TRERF1, NAV3, SLC27A3, LIMK2, NIPSNAP1,
DIDO1, GALNT7, PPP5C, NPDC1, RHPN2, PATJ, KCNJ4, AGTPBP1, AGTRAP, PLEKHO1, PPP2R5C, SOCS5, SYT12, HR, NEBL, PHF11, KRT19, DBP, FABP7, CCR1, FCER1G, MKNK2, MTA2, NNT, NDUFS1,
CASP10, RMND1, BCL2L12, SCUBE2, ZNF148, UGT8, HSD17B12, ACAA1, SUN2, EPN3, TPP1, MFSD6, COA7, CORO1A, ZNF207, UQCRC1, CARS1, SPSB1, CSTF2T, GATA5, NFIC, ANKMY2, USP39, GLB1L, PRDM16,
ATOH8, KATNB1, ADCK2, MAPKAP1, PGCKA1, DMBX1, CDCA3, IDH2, IFIT3, CYP7B1, PDX1, RGS1, GRIA4, NPY1R, HNRNPD, PKD2, FNDC4, MT1H, LPO, CSNK2A2, EIF1, LASP1, ELAVL1, TBC1D8, DUSP2,
HAO2, KDM1A, SCHIP1, IGSF1, SALL1, SAMHD1, CLK4, RHBDF2, PURA, KIF14, CLCN5, H2BC21, WSB2, IFITM3, FH, TMOD1, CIRBP, ALDH1A2, EZH2, TSPO, ERO1A, NID1, MMP8, PGM1, FBN2,
ATF1, TRPV4, CCT3, KCNJ2, TREX1, ENPEP, DAP, PPP2R1A, MYH9, GCK, DENND2C, SKA2, ELAC2, LRRC1, MIR15B, WAPL, CREG2, DUOX1, EFCAB7, DENND4A, MOGS, KLHL27, MUC5AC, HSPB9, SH2D3C,
PLXND1, NRG2, TASOR, C1QB, SH3RF3, SAV1, AQR, GPR137C, ACVR1B, CYB5R2, WSCD1, ESRP2, ARHGAP19, ZIC2, LTBP2, TMEM163, EOMES, ACSS1, IFI35, ITGB7, SEC14L1, H4C8, FAM20C, PLCG2, PDGFRL,
ABHD1, TNRC6A, TYK2, AP1S2, EPN2, ARL6IP1, CAPZB, CLN8, GABPA, MNS1, PKP4, PARP2, SIX1, SLC35D1, RPS14, SERTAD2, SSBP1, MOCOS, TOX3, RPL21, FAIM, USP3, OPRK1, ITGAX, C4B,
PSMB10, ANKRD12, CCT5, KCNJ8, CCL1, APLN, MDH2, PTX3, BMPR2, RND3, MGST3, IRF7, PROM1, PDK3, CDC37, NMI, PLCD1, SH3GLB1, ITM2B, ZNF544, PRP4K, GMDS, PAFAH1B3, CTNND2, SRPRB,
RETREG1, TACC2, JDP2, CRIM1, EHBP1, NCF4, EHD4, SLC26A1, SCG2, SUCLA2, EIF2B4, RBBP7, CLIP4, SEMA3B, NTHL1, VASN, NT5M, CCDC186, BPI, ATP6V0A4, GLTPD2, MED31, HSD3B2, ZSWIM5, CLUL1,
RGS3, WFDC2, PSMA5, COL12A1, AMACR, MRC1, GRPEL1, PRODH, ATP1B3, TP73, PGRMC1, ITGBL1, MYT1, AMY1A, CHST8, PTPMT1, WNT6, SLC75A1, MIR150, P2RX3, HELQ, ISL1, IL20RB, COIL, ONECUT2,
ANKRD13C, SLC24A2, IGDCC4, GPR176, XPO7, SOST, SPPL2A, CTPS1, CDK10, AFMID, PMF1, NPRL3, KHSRP, REPS1, OSBPL7, PDIA2, TRIP4, RNF152, CLTA, PEX7, SNX25, PYROXD2, GPRASP3, TUBGCP3, TGDS,
PROS1, TRAF6, CEP55, DIO3, KMT2A, PPP1R10, GBE1, RPL13, FAH, ZBTB20, ETHE1, MACROD1, ADCY9, VAV2, PLD3, DOCK8, POLR3K, MYBBP1A, REV3L, ROR1, ABHD3, PCYT1A, SMTN, IRX3, TBC1D4,
ANKRD11, MAGED2, DRAM1, TPBG, EPS8L2, TENT5C, DMGDH, NDUFS5, THPO, GPATCH4, IGFBP6, NPC2, ERCC5, ADORA3, EGLN1, PLS3, NOCT, ANG, TXNRD2, GC, MYCN, GATM, SNAI1, CAMKK1, EPB41L2,
WNT3, KLHL12, CRHBP, GLOD4, HDAC10, CCDC51, FUT1, FER, CLCN4, CYRIA, DLL4, NCBP1, EPM2AIP1, EARS2, SART3, TSPAN6, ADPGK, NIFK, HECTD2, RBM19, GDF11, CDK2AP2, INPP1, HTR1D, LRP4,
FAM111A, CBX7, DNAJC10, AMIGO2, NPAS2, MAN2B1, COL5A3, EFEMP2, CLEC2D, FXYD1, FARSB, NDUFB2, RHO, HMGN1, SLC28A2, TUBB4B, KCNB1, FILIP1L, EHD1, SCG5, RBM14, E2F5, AGL, ARHGAP5, FURIN,
BCKDHA, CNTN1, FRMD4B, CD70, MB, FOXA1, ROCK2, PEX11A, PTPN6, SLC27A1, GABBR2, IVNS1ABP, CYB5B
